# hsa-miR-449b

Organism: Homo sapiens
Source: Harmonizome dataset TargetScan Predicted Conserved microRNA Targets
Set type: microRNA
Association: target gene-microRNA associations predicted using conserved miRNA seed sequences
Measurement: association by computational motif search

Genes (652):
BRINP1, TTC19, TGIF2, LEF1, PKP4, PPFIA1, ZNF281, TRIM67, ALG13, FUT8, LRRC40, RRAS, EML5, FGD6, TASOR, MSL2, MYCN, CCNE2, TMEM255A, ZDHHC17, ZNF644, GOLPH3L, SHKBP1, RGS17, CR2,
JCAD, E2F5, TAF5, GMNC, BMP3, NAV3, ALDOA, SATB2, PLEKHH2, GABRA3, OLIG3, PLAG1, GNAO1, HSPA1B, LMBR1L, OSGIN2, SAMD12, SLC25A27, AREG, STRN3, DDX17, FCSK, PNOC, E2F3, TBCK,
DNAJC24, ZDHHC16, AXL, INA, CERS6, UBP1, ZNF304, DNAJB1, ABRAXAS2, ASIC2, SIDT1, FBXO30, FLOT2, PPP2R3A, SERPINF2, ZNF641, ARHGAP36, IL6R, FAM76A, MTUS1, SGPP1, MEX3C, ANHX, NRIP3, PPP1R11,
VPS37B, PREB, ACTL10, PGM1, CORO1C, GCH1, PALM2AKAP2, KCNK3, TNRC18, HCN3, PDE7B, MAP2K1, TPD52, CASP2, COL12A1, DGKZ, ORMDL3, SMIM15, NDUFC2, GRM7, NOTCH1, DIPK2A, DHRS13, CUEDC1, ZMYM4,
ESYT3, SYT1, DORIP1, DGKI, LDHA, PPARGC1B, PHF24, DPP3, JAKMIP1, ADO, CACNA1E, XPO5, MGAT4A, RTN4RL1, VAMP2, SLCO3A1, ARHGAP44, MTCL2, CLOCK, SYN2, GMFB, CACNB3, LGR4, KIAA1217, SLC5A3,
VAT1, CSF1R, PACS1, RPS6KL1, TRIM41, CA7, DRC7, ARPP19, TSN, DLL1, SLC2A4RG, AGO4, GAS1, DPYSL4, GALNT7, SAR1A, MGAT5B, RAP1GDS1, RCAN1, SNTB2, ADAMTSL4, MARCHF5, MTA2, IGSF1, CBFA2T3,
BRPF3, PPP1R16B, NUMBL, CAPN6, ACSL4, NETO1, ATMIN, FAT4, IRF1, DMWD, MBP, NCDN, CHMP7, WASF1, POGZ, HSBP1, PEA15, ATG4B, PURB, NR4A2, STX17, KDM4C, GPR158, SNX15, FKBP1B,
FGF23, LRRTM2, ASB1, FOSB, SEMA4C, DAAM1, KIAA1210, PDGFRA, SLC30A3, TRANK1, RALGDS, ERGIC1, PLA2G15, MPP2, MLLT3, ACBD3, SOX4, FOSL1, MET, EPN2, ABCD1, NAV1, TMEM250, CNTNAP2, ABTB3,
CADM4, ACSL1, VTI1A, LMTK3, HTR2C, ZCCHC17, FOXP1, C2CD4A, KDM7A, GK5, NRN1, SLC38A12, STX1A, MIDEAS, TOM1, ELMOD1, PIP5K1A, STK38L, ADD2, TMEM164, AKAP6, TMEM200B, LIMD2, TBL1XR1, POU2F1,
PRKCE, TMCC3, AMER1, ZIC5, FOXJ2, AHCYL2, ITSN1, LRRC7, NRXN2, SRPRA, NTN4, SLC2A13, SLC4A7, ANK2, RALGPS2, GPR22, AAGAB, UHRF2, FOXG1, MCIDAS, SDK2, LMAN2L, KCNQ3, MRPL52, MYH9,
TMEM109, CAMTA1, CTNND2, ZYG11B, CFAP418, ZBTB46, CPLX2, LYPLAL1, FAM167A, MMAB, SEMA4B, SGTA, ARID4B, CNTN2, RASGRP4, ZC3H4, FBXO10, VTCN1, ZNF282, CRHR1, EVI5L, ARHGAP1, FNDC3B, PTPRM, CHST12,
FAM117B, SVOP, LGI1, AFF2, GPR85, MIGA2, DCX, MPPED2, FRMD4A, PCLO, ZFHX4, GREM2, CALN1, TRIM9, GRID1, PLCG1, CHD1, FOXQ1, LMAN1, AK3, NSD1, IRF2BP2, SVIP, MTMR9, SHANK3,
NCOA1, JAG1, SMAD4, SLC7A2, GDAP1L1, FAT3, MARCHF8, PARP8, KLHDC3, RELN, BCL11B, SPEG, ADAM22, ANK3, PCNX1, PID1, TSHZ2, RORA, MAPK13, SATB1, CALCR, MBD6, SCML2, JMJD1C, HOOK3,
BCL2, PIP4P2, SLC44A2, ATXN7, GPR12, CACNG2, USF1, ARHGAP26, BMP8B, ZDHHC23, TAF4B, FAT2, VPS37A, SIRT6, TBC1D30, ADIPOR2, CNTNAP1, HECW2, RBFOX2, ANP32A, PTPRD, IGFBP3, PEG10, PPP1R10, YY1,
CCDC88A, PGAP4, AGTRAP, PLOD1, MARCKSL1, AFF4, SURF4, RET, RPS6KA4, SGSM2, NMT2, RAE1, COPS7B, FOXN3, STAC2, GLRA3, DCP1A, NOS1AP, TMEM184B, SIX3, CTTNBP2NL, DIXDC1, PRKD1, PHF19, HNF4G,
YTHDC1, PDGFRB, RIC8B, SEMA4F, MTF1, RSPO4, SYT9, CCNJL, NAPEPLD, PIGZ, CRTC1, AP1S2, ESRRA, RTF1, FOXP2, AK4, MAP1A, ARHGEF3, VWA5B2, KCNH7, TNRC6B, ALCAM, USP24, CPD, FOXN2,
BNC2, CYTH4, SLC6A1, SRC, INHBB, GABBR2, TM9SF3, WTAP, OXSR1, TFCP2L1, TMEM167B, ROCK1, TMEM97, PGAP2, SPCS2, SIDT2, TMEM52B, GLCE, FUT9, SNX4, ORAI3, TCF12, CDIP1, CELF3, LRCH1,
UNG, NCEH1, EHD4, DOCK3, ANKS1A, AMPD2, PGF, APH1A, UBE2G1, DCAF7, ARID4A, RAP1GAP, SYNJ1, ITGB8, SLC27A4, SCN2B, MAP4K4, CDC25A, ANKRD52, DNAJC16, DNAJB2, XYLT1, FNDC8, CELF6, NOTCH2,
PARD6B, ZNF275, TP73, CREB3L1, COPZ1, SCN1A, EFNB1, LMNB2, KIAA0753, JADE2, AGAP2, SZRD1, NFE2L1, MLLT1, RHOV, GAB1, EEA1, NAP1L5, PKIA, PAG1, LZTS3, SLC6A17, TNP1, SEPTIN3, LHPP,
TOX, PDCD4, TBC1D25, RGMB, SNX30, GSG1, WSCD2, F2RL2, TBC1D13, PGRMC2, BAZ2A, DCAF11, LINC02694, MYRIP, MDM4, TSPAN18, ACTR1A, HNRNPUL2, USP31, MYADM, PPP1R9B, ASPHD2, CAMSAP1, CPEB2, ATP1A2,
CACNB1, CDK6, INKA2, KITLG, CDKN1C, AFF3, SP2, RNF34, TFDP2, SIPA1, SPRN, MCFD2, PODXL, UBR1, SDHC, TMEM201, RARB, TRARG1, FNDC5, TP53INP2, SERPINE1, SLC7A6, DAB2IP, HK1, MAPT,
CTNND1, NAV2, ELL2, NR2C2, HYCC2, RNF41, CSMD1, LRRC55, GNAI2, ZNF287, ADCY5, SLC31A2, FBXO41, TMEM33, B4GALT2, SHE, CAPN5, TANC2, RNF169, WNT1, ACVR2B, PPM1A, SKI, HS2ST1, ERLIN1,
CTDSPL, NKTR, VCL, ATG9A, NCOR2, CCND1, SLC12A2, STN1, PDE4B, PKNOX1, ADAMTS10, GPX8, VPS37D, KMT2D, ZFTA, NAA50, PSD3, SFMBT2, MAZ, CNOT6, KLC2, GRHL2, RALGPS1, CNOT6L, SRCIN1,
SLC16A2, RAB36, MON2, CREBRF, NECTIN1, RNF213, ITGA10, FAM107A, ZER1, DSEL, OTUD3, SYVN1, ABR, RAB11FIP4, ARK2C, ST8SIA3, POFUT1, TOB2, ATXN7L3, PDXK, WDR37, PCYOX1, ZSCAN29, RNF44, ADAT2,
PAPPA, C3orf62, TSPAN14, KCNN3, TMOD2, SPRED1, NEDD4L, ERP44, GIGYF1, CACNA2D2, DOK6, CTDSP2, NDST1, RANBP10, SOCS4, ASPNAT, UBN2, RELT, TNKS, ONECUT2, C3orf70, RAPH1, CREB5, BCL9L, MINAR1,
FAIM2, SHISA7, RIMS4, TENT5A, ADGRL1, CUX1, NEUROD2, JPH3, GRSF1, UCK2, GFRA1, ATF7, SPRY3, C1orf21, NPTX1, PDK3, RIMS3, ERC1, ABLIM1, MLEC, ZC3H7B, CSNK1G1, SBK1, NOS1, GATAD2B,
ATXN7L3B, NEURL1B

Link: http://www.targetscan.org/cgi-bin/targetscan/vert_70/targetscan.cgi?mirg=hsa-miR-449b
